PMC6562751 F2
Homo sapiens, Enrichr library PFOCR Pathways 2023

Study: PMC6562751
Set type: genes read from a pathway figure of a published paper
Resource: https://pfocr.wikipathways.org/

Genes (23):
AIRE, AXL, CDK5, CXCR3, EGFR, FGFR1, GSK3B, HNRNPK, HRAS, IL22, IL22B, MTOR, NLRP3, RACK1, SMAD2, SMAD3, SP1, SP3, SRC, STAT3, TRADD, TSC1, TSC2
